TRC complex
Arabidopsis thaliana, Gene Ontology annotations

A protein complex found in yeast that contains GET4, MDY2 (GET5), SGT2, and at least two heat shock proteins, HSP104 and YBR137W. The TRC complex transfers tail-anchored (TA) proteins to GET3 for targeting to the endoplasmic reticulum membrane.

Identifier: GO:0072380
Synonyms: TMD recognition complex
Parent terms: is a ER membrane insertion complex
Aspect: cellular component
Evidence codes: IBA biological aspect of ancestor

Genes annotated directly (1):
- TPR8 (Tetratricopeptide repeat (TPR)-like superfamily protein): part of, IBA
